# pericardium morphogenesis

Organism: Bos taurus
Source: Gene Ontology annotations
Aspect: biological process
Evidence codes: IEA electronic annotation

The process in which the anatomical structure of the pericardium is generated and organized.

Genes annotated directly (3):
- BMP7 (bone morphogenetic protein 7): involved in, IEA
- NOTCH1 (notch receptor 1): involved in, IEA
- TBX20 (T-box transcription factor 20): involved in, IEA

Further genes annotated to more specific terms (1):
FLRT3

Identifier: GO:0003344
Parent terms: is a morphogenesis of an epithelial sheet; is a embryonic morphogenesis; part of pericardium development
Child terms with annotated genes: proepicardium cell migration involved in pericardium morphogenesis (1)
